Organism: Sus scrofa
Source: Gene Ontology annotations
Aspect: molecular function
Evidence codes: IBA biological aspect of ancestor; IEA electronic annotation

Genes annotated directly (1):
- LOC110258194: enables, IEA; IBA

GO term: acetylserotonin O-methyltransferase activity
Catalysis of the reaction: S-adenosyl-L-methionine + N-acetylserotonin = S-adenosyl-L-homocysteine + melatonin. Melatonin is also known as N-acetyl-5-methoxytryptamine.
Identifier: GO:0017096
Parent terms: is a O-methyltransferase activity; is a S-adenosylmethionine-dependent methyltransferase activity
